Relations of Homo sapiens ZSCAN20 in curated interaction databases, through Pathway Commons

ZSCAN20 interacts with ADNP (IntAct/BioGRID) [PMID 26186194, 28514442, 33961781]; ANXA1 (BioGRID) [PMID 26186194]; ARHGAP24 (BioGRID) [PMID 36168627]; BAG3 (BioGRID) [PMID 23824909]; C3 (IntAct/BioGRID) [PMID 28514442, 33961781]; CALML5 (IntAct/BioGRID) [PMID 26186194, 28514442, 33961781]; CAPG (IntAct/BioGRID) [PMID 26186194, 28514442, 33961781]; CRYAA (BioGRID) [PMID 24453475]; EPPK1 (BioGRID) [PMID 26186194, 33961781]; EVPL (IntAct/BioGRID) [PMID 26186194, 28514442, 33961781]; FHIP1B (IntAct) [PMID 34882091]; FHIP2A (IntAct) [PMID 34882091]; H1-5 (IntAct/BioGRID) [PMID 28514442]; H2AC11 (IntAct/BioGRID) [PMID 26186194, 28514442, 33961781]; H2AC13 (IntAct/BioGRID) [PMID 26186194, 28514442, 33961781]; H2AC15 (IntAct/BioGRID) [PMID 26186194, 28514442, 33961781]; H2AC16 (IntAct/BioGRID) [PMID 26186194, 28514442, 33961781]; H2AC17 (IntAct/BioGRID) [PMID 26186194, 28514442, 33961781]; HAL (IntAct/BioGRID) [PMID 26186194, 28514442]; HMOX1 (BioGRID) [PMID 26186194]; IGHG1 (IntAct) [PMID 28514442]; IGHG2 (IntAct) [PMID 28514442]; IGKC (IntAct) [PMID 28514442]; IL36G (IntAct/BioGRID) [PMID 28514442]; IVL (IntAct/BioGRID) [PMID 26186194, 28514442, 33961781].
ZSCAN20 interacts with KLK10 (IntAct/BioGRID) [PMID 26186194, 28514442]; LGALS7 (IntAct/BioGRID) [PMID 28514442, 33961781]; LGALS7B (IntAct/BioGRID) [PMID 28514442, 33961781]; MICU2 (BioGRID) [PMID 33961781]; PGBD1 (IntAct/BioGRID) [PMID 26186194, 28514442, 33961781]; POF1B (IntAct/BioGRID) [PMID 26186194, 28514442, 33961781]; PPL (IntAct/BioGRID) [PMID 26186194, 28514442, 33961781]; PPP2R5A (BioGRID) [PMID 26186194, 28514442]; PPP2R5B (BioGRID) [PMID 26186194, 28514442]; PSMD10 (BioGRID) [PMID 26186194, 28514442, 33961781]; RIPK3 (BioGRID) [PMID 29883609]; SBSN (IntAct/BioGRID) [PMID 26186194, 28514442, 33961781]; SCAND1 (IntAct/BioGRID/HPRD) [PMID 16189514, 26186194, 28514442, 33961781]; SCAND3 (IntAct/BioGRID) [PMID 26186194, 28514442, 33961781]; SERPINB3 (IntAct/BioGRID) [PMID 26186194, 28514442, 33961781]; SERPINB4 (IntAct/BioGRID) [PMID 26186194, 28514442, 33961781]; TGOLN2 (BioGRID) [PMID 33961781]; TIMM50 (IntAct/BioGRID) [PMID 28514442, 33961781]; TREX2 (IntAct/BioGRID) [PMID 28514442]; TRIM29 (IntAct/BioGRID) [PMID 26186194, 28514442, 33961781]; TYMP (IntAct/BioGRID) [PMID 26186194, 28514442, 33961781]; VIRMA (BioGRID) [PMID 29507755]; ZKSCAN1 (IntAct/BioGRID) [PMID 26186194, 28514442, 33961781]; ZKSCAN3 (IntAct/BioGRID) [PMID 26186194, 28514442, 33961781]; ZKSCAN4 (IntAct/BioGRID) [PMID 26186194, 26871637, 28514442, 33961781].
ZSCAN20 interacts with ZKSCAN5 (IntAct/BioGRID) [PMID 26186194, 28514442, 33961781]; ZKSCAN8 (IntAct/BioGRID) [PMID 26186194, 28514442, 33961781]; ZNF174 (IntAct/BioGRID) [PMID 26186194, 28514442, 33961781]; ZNF197 (IntAct/BioGRID) [PMID 26186194, 28514442, 33961781]; ZNF202 (IntAct/BioGRID) [PMID 28514442]; ZNF213 (IntAct/BioGRID) [PMID 26186194, 28514442, 33961781]; ZNF215 (IntAct/BioGRID) [PMID 26186194, 28514442, 33961781]; ZNF232 (IntAct/BioGRID) [PMID 26186194, 28514442, 33961781]; ZNF24 (IntAct/BioGRID) [PMID 26186194, 28514442, 33961781]; ZNF263 (IntAct/BioGRID) [PMID 26186194, 28514442, 33961781]; ZNF394 (IntAct/BioGRID) [PMID 26186194, 28514442, 33961781]; ZNF396 (IntAct/BioGRID) [PMID 26186194, 28514442, 33961781]; ZNF397 (IntAct/BioGRID) [PMID 26186194, 28514442, 33961781]; ZNF445 (IntAct/BioGRID) [PMID 26186194, 28514442, 33961781]; ZNF449 (IntAct/BioGRID) [PMID 26186194, 28514442, 33961781]; ZNF496 (BioGRID) [PMID 33961781]; ZSCAN18 (IntAct/BioGRID) [PMID 26186194, 28514442, 33961781]; ZSCAN21 (IntAct/BioGRID) [PMID 26186194, 28514442, 33961781]; ZSCAN22 (IntAct/BioGRID) [PMID 26186194, 28514442, 33961781]; ZSCAN23 (IntAct/BioGRID) [PMID 26186194, 28514442, 33961781]; ZSCAN25 (IntAct/BioGRID) [PMID 26186194, 28514442, 33961781]; ZSCAN29 (IntAct/BioGRID) [PMID 26186194, 28514442, 33961781]; ZSCAN30 (IntAct/BioGRID) [PMID 26186194, 28514442, 33961781]; ZSCAN32 (IntAct/BioGRID) [PMID 26186194, 28514442, 33961781].